# POLR2A

Organism: Homo sapiens
Source: miEAA, NPInter precursor

microRNAs (2):
hsa-mir-1260b hsa-mir-320a
